microRNA set: humoral immune response
Species: Mus musculus
Database: miEAA, miRPathDB GO Biological process mature

microRNAs (7):
mmu-miR-148a-3p, mmu-miR-148b-3p, mmu-miR-152-3p, mmu-miR-1960, mmu-miR-27a-5p, mmu-miR-378a-3p, mmu-miR-509-5p
